microRNA set: primary dendrite (GO:0150001)
Species: Rattus norvegicus
Database: miEAA, GO Annotations indirect mature

microRNAs (1):
- rno-miR-26a-5p
